Organism: Homo sapiens
Source: Enrichr library Elsevier Pathway Collection
Set type: genes taking part in a curated pathway
Resource: http://www.transgene.ru/disease-pathways/

Genes (9):
- IGF1 (insulin like growth factor 1)
- IGF1R (insulin like growth factor 1 receptor)
- IGF2 (insulin like growth factor 2)
- INS (insulin)
- JAK1 (Janus kinase 1)
- JAK2 (Janus kinase 2)
- STAT1 (signal transducer and activator of transcription 1)
- STAT3 (signal transducer and activator of transcription 3)
- STAT5A (signal transducer and activator of transcription 5A)

Gene set: IGF1R -> STAT Signaling
